Malignant fibrous histiocytoma
Homo sapiens, Enrichr library Rare Diseases AutoRIF ARCHS4 Predictions

Set type: genes associated with a disease
Resource: https://amp.pharm.mssm.edu/geneshot/

Genes (200):
MMP19, MYH9, CHPF2, CTSL, TNS3, MOGS, NAGLU, ARHGEF11, ICAM1, TPM4, TMBIM1, ACTN1, HDLBP, EHBP1L1, PSAP, TSPAN4, WDR81, RAB35, APH1A, NFKB1, SBNO2, SQOR, IGF2R, SEC61A1, KDM5C,
PDCD1LG2, CH507-9B2.1, ARHGEF2, METRNL, CCDC71, NOP9, ZYX, PICALM, PPP1R18, RAPGEF1, ZDHHC5, MYO9B, CAPZB, NCOR2, ACTR2, GAK, ZC3H12A, GPR84, TRIM25, CTSA, GNAI2, LRP10, MSC, USP12, ELL,
NUCB1, CD81, SLC4A2, BCL3, PPARD, ARHGAP31, NFKB2, DOT1L, LGALS1, LHFPL2, CD68, MYO1E, ABCC1, PLAUR, ANAPC2, RNF19B, KLF16, ENG, SPHK1, IFNGR2, TBC1D2B, INF2, AHRR, U2AF2, ABCD1,
EHD1, MAN2B1, MAPKAPK2, CTSZ, ITGB5, WDR1, EHD4, PHRF1, SPSB1, TICAM1, GATAD2A, PNPLA6, FLNA, FOSL2, CLCN7, PXDC1, PIM3, LASP1, FAM20C, TPCN1, FCGRT, GRN, AMPD3, TLN1, ANKRD52,
LMNA, FLII, SURF4, ANXA11, MMP14, EMILIN2, TNIP1, SLC16A3, UPF1, MGAT1, SDF4, ARAP1, ISY1-RAB43, SLC39A7, ERF, GNS, PLEKHM2, LAMP1, SEPTIN9, GANAB, NIBAN2, ANXA6, GNA12, FURIN, SCAF1,
C1QC, VASP, PACSIN2, SLC15A3, CREG1, SQSTM1, NINJ1, INPPL1, GRINA, TFE3, SIRPA, BAX, CTSD, NDST1, TOM1, CALR, MAFG, RAB5C, LILRB4, PALM2AKAP2, TMEM127, EIF4G1, PFKFB3, TIMP2, PLEKHO2,
NFKBIE, FTL, SIGLEC1, TTYH3, AP1B1, TAOK2, PLXND1, CTSB, HEXB, CEBPB, VAC14, OGFR, GRAMD1A, PPIF, RAB7B, PTPN1, UBE2Z, SUPT6H, CCR5, CMTR1, DNM2, TGOLN2, SRC, DRAM1, UNC93B1,
ELF4, SZRD1, SNX9, RIPK1, CHMP4B, TRAF1, LRRC59, ANXA5, PI4K2A, CAPNS1, MAP2K3, RELB, TRIP10, IER3, MYO1C, NEK6, ATP13A3, GAA, CRTAP, B4GALT5, SLC43A3, CYFIP1, RNH1, LRP1, STAB1
